RAB39A (Homo sapiens): relations recorded in MSigDB transcription factor motif sets

RAB39A has its expression controlled by CBFA2T2; CBFA2T3; EBF2; EGR1; ELF1; ETS2; ETV4; NR3C1; PCBP1; RUNX1; SP1; SPI1; STAT6; TLX2.